Gene list: renal insufficiency
Species: Homo sapiens
Database: Harmonizome dataset HPO Gene-Disease Associations
Link: http://compbio.charite.de/hpoweb/showterm?id=HP:0000083
Set type: phenotype
Association: gene-phenotype associations by mapping disease genes to disease phenotypes
Measurement: association by data aggregation

Genes (218):
IFT43 IQCB1 REN GLIS2 OCRL CD151 HLA-DRB1 VANGL1 CISD2 CLCNKB CAV1 SLC34A1 FAM20A SLC22A12 LDHA TMEM67 SIX1 MMACHC MT-ND1 PAX2 SARS2 NIPBL ANKS6 AHI1 IFT172
MUC1 SMC3 SLC7A7 TBL2 MT-TF PRPS1 NEK8 CLDN19 STS MT-ND4 INF2 CFI CC2D2A COL4A3 NPHS2 INPP5E LRIG2 BRCA2 TMEM237 ZNF423 LIMK1 SLX4 DNASE1L3 DYNC2H1 ERCC6
TMEM138 UMOD MT-TH COQ8B APOE PYGM BSND SALL1 ABCA12 KCTD1 STAT4 WFS1 AMMECR1 NIPAL4 CTLA4 IFT80 KCNE5 FANCG MYD88 SCARB2 NPHP1 FOS TSC1 FAH MT-ND5
MMUT IL12RB2 FN1 NOD2 WT1 IL23R HOXA13 DYNC2I2 NPHP4 COL4A1 ERCC8 OFD1 HPRT1 GTF2IRD1 CEP290 SLC37A4 TGM1 COL7A1 CD2AP SMC1A MT-TQ MT-CO1 MAFB FANCE IGHV4-34
MT-TK GSN FANCL COL4A4 LCAT FANCC AGXT WDR19 SMARCAL1 HLA-DPB1 CLCNKA MT-ND6 IRF5 PEX7 MEFV CPT2 FANCM MT-CO3 LAMB2 SCNN1G MT-CO2 SLC7A9 FANCA MYH9 CYP4F22
OCLN SLC3A1 MT-TL1 BSCL2 PTPN22 C3 LHX1 IFT140 ABCC6 MT-TE CFHR5 PLCE1 BRIP1 BAZ1B EIF2AK3 DYNC2I1 CCR6 GTF2I CCNQ CLIP2 TMEM216 FANCF CHRM3 HLA-B XPNPEP3
DGKE SIX5 CFH MT-TS1 CCN2 FAN1 ALOX12B RPGRIP1L PKD1 TMEM231 RFC2 RAD21 RAD51C ELP1 HDAC8 TRPC6 FANCB HPSE2 ERCC4 INVS CLCN5 HNF1B LMX1B MT-TS2 IFT122
PRTN3 MT-TW FANCD2 TSC2 FUZ LPIN1 C4A PKD2 NPHS1 CTNS TTC21B PKHD1 CLDN16 AGPAT2 HRAS HMBS APOA1 FANCI LIPN EYA1 HPS1 APRT NPHP3 MYO1E IL10
ELN RAB40AL TLR4 GLA CEP83 PALB2 GATA3 ACSL4 COL4A5 PGK1 ARHGDIA EHMT1 PHYH ALMS1 PGAM2 NOTCH2 NLRP3 SCNN1B
